mechanoreceptor current variant
Caenorhabditis elegans, WormBase phenotype annotations

Animals differ from controls in their electrical response to mechanical stimulus.

Identifier: WBPhenotype:0002028
Parent terms: is a mechanosensation variant

Genes whose perturbation gives this phenotype (4):
- deg-3 (Acetylcholine receptor subunit alpha-type deg-3): (allele) WBPaper00044839
- des-2 (Acetylcholine receptor DES-2-like protein;Acetylcholine receptor subunit alpha-type des-2): (allele) WBPaper00044839
- mec-10 (Degenerin mec-10): (allele) WBPaper00040149
- mec-4 (Degenerin mec-4): (allele) WBPaper00040149
